Organism: Schizosaccharomyces pombe
Source: Gene Ontology annotations
Aspect: molecular function
Evidence codes: IBA biological aspect of ancestor; IDA direct assay; IEA electronic annotation; ISO sequence orthology

Genes annotated directly (2):
- dpb3 (DNA polymerase epsilon Dpb3): contributes to, ISO
- pcn1: enables, IDA PMID:8663159; IEA; IBA

Complexes and other annotated entities (1):
- PCNA homotrimer: enables, IDA PMID:8663159

GO term: DNA polymerase processivity factor activity
An enzyme regulator activity that increases the processivity of polymerization by DNA polymerase, by allowing the polymerase to move rapidly along DNA while remaining topologically bound to it.
Identifier: GO:0030337
Synonyms: processivity clamp
Parent terms: is a enzyme activator activity
